Organism: Homo sapiens
Source: Human Phenotype Ontology gene annotations

Genes with this phenotype in their diseases (1):
- AASS (aminoadipate-semialdehyde synthase): Hyperlysinemia (ORPHA:2203, frequent)

Phenotype: Decreased urine alpha-ketoglutarate concentration
A lower than normal concentration of 2-oxoglutaric acid in the urine.
Identifier: HP:0012403
Synonyms: Decreased urinary 2-oxoglutarate
Parent terms: is a Abnormal urine alpha-ketoglutarate concentration
